Organism: Homo sapiens
Source: Harmonizome dataset Pathway Commons Protein-Protein Interactions
Set type: interacting protein
Association: protein-protein associations from low-throughput or high-throughput protein-protein interaction data
Measurement: association by data aggregation

Genes (16):
TP53, UBC, LONRF2, FLNA, SET, CACYBP, OTUD5, USP11, CTPS2, VARS1, GRB2, PRDX6, LANCL2, MAPK13, PKLR, GYS1

Set: GPX4
glutathione peroxidase 4. This gene encodes a member of the glutathione peroxidase protein family. Glutathione peroxidase catalyzes the reduction of hydrogen peroxide, organic hydroperoxide, and lipid peroxides by reduced glutathione and functions in the protection of cells against oxidative damage. Human plasma glutathione peroxidase has been shown to be a selenium-containing enzyme and the UGA codon is translated into a selenocysteine. The encoded protein has been identified as a moonlighting protein based on its ability to serve dual functions as a peroxidase as well as a structural protein in mature spermatozoa. Through alternative splicing and transcription initiation, rat produces proteins that localize to the nucleus, mitochondrion, and cytoplasm. In humans, alternative transcription initiation and the cleavage sites of the mitochondrial and nuclear transit peptides need to be experimentally verified. Alternative splicing results in multiple transcript variants. [provided by RefSeq, Jan 2014] (NCBI Entrez Gene Database, 2879)
Link: http://www.ncbi.nlm.nih.gov/gene/2879
